# Human papillomavirus type 72b E1 protein (gene: E1)

Organism: Homo sapiens
Source: Enrichr library Virus-Host PPI P-HIPSTer 2020
Set type: human proteins that interact, or are predicted to interact, with a virus or viral protein
Resource: http://phipster.org/

Genes (25):
FN1 MDM2 VCAM1 UBC BRCA1 TERF1 APP VCP TCERG1 CD8A SQSTM1 TRIM28 TK1 STAT3 PRPF40A ELAVL1 SUMO1 TERF2 RAD23B ATM TAP2 SRC STAT1 NPM1 GRB2
